# Centriole

Organism: Homo sapiens
Source: Harmonizome dataset COMPARTMENTS Curated Protein Localization Evidence Scores 2025
Set type: cellular component
Association: protein-cellular component associations by integrating evidence from manual literature curation
Measurement: association by literature curation

A cellular organelle, found close to the nucleus in many eukaryotic cells, consisting of a small cylinder with microtubular walls, 300-500 nm long and 150-250 nm in diameter. It contains nine short, parallel, peripheral microtubular fibrils, each fibril consisting of one complete microtubule fused to two incomplete microtubules. Cells usually have two centrioles, lying at right angles to each other. At division, each pair of centrioles generates another pair and the twin pairs form the pole of the mitotic spindle. (Gene Ontology, GO_0005814)

Genes (120):
CEP44 CEP152 CFAP20 RABL2B CCDC146 SPICE1 CEP295 CEP290 CROCC CCDC88A DNM2 OFD1 SIRT2 CEP19 CEP41 KIF24 PLK2 PLK4 CBY1 SAXO6 WDR90 DZIP1L CEP97 BIRC5 CETN3
CETN2 CETN1 CEP83 CEP85 CPAP CEP164 RTTN BCCIP TUBGCP3 NIN CEP162 CPLANE2 CEP89 HSPA6 ARMC9 CEP104 SAXO1 CCDC92 STIL SSNA1 C2CD3 CEP135 CCDC102B CCHCR1 RAB34
CIBAR1 HERC2 CNTROB CCDC57 POC1B POC1A MPHOSPH9 CCSAP PCNT MAPK15 CCP110 CEP350 CEP128 RAN ODF2 DCTN1 SDCCAG8 CNTLN CEP192 HSPA1B KIF3A HSPA1A CCDC78 CEP76 ENKD1
CCNF CEP250 PPP1R35 SASS6 SCLT1 IFT88 NCAPG AGBL2 PLA2G3 STARD9 AGBL4 TSKS CEP78 CEP170 FBF1 AKNA ODAD3 DYNC2I2 CEP120 TEDC2 TEDC1 CEP43 AHI1 MAGI2 KIF2A
TOPORS CCDC68 ATXN10 CEP63 SLC6A4 TTBK2 GLE1 CCDC120 BBS4 TUBD1 DEUP1 SAXO2 NEDD1 IFT52 FBXW8 AGBL3 HYLS1 CEP295NL CROCC2 KIAA0586

Link: http://amigo.geneontology.org/amigo/term/GO:0005814
